Cell type: Plasma cells, Blood
Species: Homo sapiens
Database: singleCellBase
Papers: Single-cell repertoire tracing identifies rituximab-resistant B cells during myasthenia gravis relapses | Single cell dissection of plasma cell heterogeneity in symptomatic and asymptomatic myeloma | Single-Cell Analysis of Crohn s Disease Lesions Identifies a Pathogenic Cellular Module Associated with Resistance to Anti-TNF Therapy | More than one antibody of individual B cells revealed by single-cell immune profiling | An optimized workflow for single-cell transcriptomics and repertoire profiling of purified lymphocytes from clinical samples
Tissue: Blood

Markers, PMID 32573488 (1):
PRDM1

Markers, PMID 30523328 (2):
- CD38 (CD38 molecule)
- SDC1 (syndecan 1)

Markers, PMID 30523328 (2):
- CD38 (CD38 molecule)
- SDC1 (syndecan 1)

Markers, PMID 30523328 (2):
CD38, SDC1

Markers, PMID 31474370 (2):
- MZB1 (marginal zone B and B1 cell specific protein)
- TNFRSF17 (TNF receptor superfamily member 17)

Markers, PMID 31474370 (2):
MZB1, TNFRSF17

Markers, PMID 31839985 (2):
- CD19 (CD19 molecule)
- CD38 (CD38 molecule)

Markers, PMID 32042039 (6):
- CD27 (CD27 molecule)
- CD38 (CD38 molecule)
- IGD
- IGHA1 (immunoglobulin heavy constant alpha 1)
- IGHG2 (immunoglobulin heavy constant gamma 2 (G2m marker))
- SDC1 (syndecan 1)

Markers, PMID 32471990 (3):
SDC1 SLAMF7 TNFRSF17

Markers, PMID 32707001 (7):
IGHM IGLC2 JCHAIH PDIA4 MZB1 SEC11C IGHA1

Markers, PMID 32788748 (1):
MZB1

Markers, PMID 33155517 (2):
SPINK2, SLAMF7
